Relations of Homo sapiens MFSD4A in MSigDB transcription factor motif sets, through Pathway Commons

MFSD4A has its expression controlled by TCF3.